Phenotype: abnormal ovary morphology
Species: Mus musculus
Database: Mouse Genome Informatics, Mammalian Phenotype annotations of single-gene genotypes
Description: any structural anomaly of the female reproductive gland containing the germ cells
Identifier: MP:0001126
Synonyms: abnormal ovarian morphology
Parent terms: is a abnormal internal female genitalia morphology; is a abnormal female reproductive gland morphology
Child terms with annotated genes: abnormal ovarian follicle morphology (237); ovary cyst (43); abnormal corpus luteum morphology (109); absent ovary (13); abnormal ovary development (9); abnormal ovary size (224); increased ovary tumor incidence (27); ovary degeneration (8); ovary fibrosis (3); abnormal ovarian cortex morphology (1); abnormal ovarian medulla morphology (2); abnormal ovary tissue architecture (2); abnormal ovary topology (11)

Genes whose perturbation gives this phenotype (159):
- 1700034E13Rik: 1700034E13Rik<em1(IMPC)Mbp>/1700034E13Rik<em1(IMPC)Mbp>
- 4930447C04Rik (RIKEN cDNA 4930447C04 gene): 4930447C04Rik<em1Amp>/4930447C04Rik<em1Amp> PMID:27796301
- Abca1: Abca1<tm1Wpfl>/Abca1<tm1Wpfl> PMID:10980140
- Abhd2: Abhd2<em1Lshko>/Abhd2<em1Lshko> PMID:34568325
- Acvr2a: Acvr2a<tm1Zuk>/Acvr2a<tm1Zuk> PMID:7885474
- Adamtsl3 (ADAMTS-like 3): Adamtsl3<em1(IMPC)Tcp>/Adamtsl3<em1(IMPC)Tcp>
- Adm2: Adm2<tm1.1(KOMP)Vlcg>/Adm2<tm1.1(KOMP)Vlcg>
- Adnp2: Adnp2<em3(IMPC)Tcp>/Adnp2<+>
- Adrm1 (adhesion regulating molecule 1 26S proteasome ubiquitin receptor): Adrm1<Gt(OST128063)Lex>/Adrm1<Gt(OST128063)Lex> PMID:21048919
- Afp: Afp<tm2Ibmm>/Afp<tm2Ibmm> PMID:12297623; Afp<tm1Ibmm>/Afp<tm1Ibmm> PMID:12297623
- Ak7: Ak7<em1(IMPC)Ccpcz>/Ak7<+>
- Akt2: Akt2<tm1Hem>/Akt2<tm1Hem> PMID:22275470
- Aktip: Fts/Fts PMID:20969841
- Alas1: Alas1<em1(IMPC)Mbp>/Alas1<+>
- Antxr1: Antxr1<tm1.2Bstc>/Antxr1<tm1.2Bstc> PMID:19622764
- Arhgap10: Arhgap10<em1(IMPC)Tcp>/Arhgap10<em1(IMPC)Tcp>
- Arid5b: Arid5b<tm1Pjh>/Arid5b<tm1Pjh> PMID:11483573
- Atp10a: Atp10a<em1(IMPC)Tcp>/Atp10a<em1(IMPC)Tcp>
- B9d2: B9d2<tm1a(EUCOMM)Wtsi>/B9d2<tm1a(EUCOMM)Wtsi>
- Becn1: Becn1<tm1.1Ebr>/Becn1<+> PMID:21464117
- Brca1: Brca1<tm3Cxd>/Brca1<tm3Cxd> PMID:15485917
- Btg1 (BTG anti-proliferation factor 1): Btg1<em1(IMPC)Mbp>/Btg1<em1(IMPC)Mbp>
- C1qtnf1 (C1q and tumor necrosis factor related protein 1): C1qtnf1<em1(IMPC)Mbp>/C1qtnf1<em1(IMPC)Mbp>
- Cand1: Cand1<em1(IMPC)Mbp>/Cand1<+>
- Cav3: Cav3<em1(IMPC)Kmpc>/Cav3<em1(IMPC)Kmpc>
- Ccnb1ip1: Ccnb1ip1<mei4>/Ccnb1ip1<mei4> PMID:12855593
- Cdh5: Cdh5<tm1.1Ics>/Cdh5<tm1.1Ics> PMID:24858856
- Cdk2: Cdk2<tm1Kald>/Cdk2<tm1Kald> PMID:14561402
- Cep55 (centrosomal protein 55): Cep55<em1(IMPC)Tcp>/Cep55<+>
- Ch25h: Ch25h<tm1.1(KOMP)Vlcg>/Ch25h<tm1.1(KOMP)Vlcg>
- Clcnkb: Clcnkb<em1(IMPC)Mbp>/Clcnkb<em1(IMPC)Mbp>
- Cnot7: Cnot7<em1(IMPC)Rbrc>/Cnot7<em1(IMPC)Rbrc>
- Cobll1 (Cobl-like 1): Cobll1<em1(IMPC)Ccpcz>/Cobll1<em1(IMPC)Ccpcz>
- Coro1c: Coro1c<tm1a(KOMP)Wtsi>/Coro1c<tm1a(KOMP)Wtsi>
- Crabp1: Crabp1<tm1b(EUCOMM)Wtsi>/Crabp1<tm1b(EUCOMM)Wtsi>
- Csf1 (colony stimulating factor 1 (macrophage)): Csf1<op>/Csf1<op> PMID:9002639
- Cyp19a1: Cyp19a1<tm1Esi>/Cyp19a1<tm1Esi> PMID:10875266; Cyp19a1<tm1Toda>/Cyp19a1<tm1Toda> PMID:11431142; Cyp19a1<tm1Sih>/Cyp19a1<tm1Sih> PMID:9826549; 1 more
- Dazap1: Dazap1<tm1Pyen>/Dazap1<tm1Pyen> PMID:18669443
- Ddx24: Ddx24<em1(IMPC)Mbp>/Ddx24<+>
- Dele1: Dele1<em2(IMPC)Ccpcz>/Dele1<em2(IMPC)Ccpcz>
- Dhx8 (DEAH-box helicase 8): Dhx8<em1(IMPC)Mbp>/Dhx8<+>
- Disp3: Disp3<em1(IMPC)Mbp>/Disp3<em1(IMPC)Mbp>
- Dnd1: Dnd1<Ter>/Dnd1<Ter> PMID:3860691
- Efcab5 (EF-hand calcium binding domain 5): Efcab5<em1(IMPC)Mbp>/Efcab5<em1(IMPC)Mbp>
- Egr1: Egr1<tm1Jmi>/Egr1<tm1Jmi> PMID:8703054
- Elavl2: Elavl2<tm1.2Ysa>/Elavl2<tm1.2Ysa> PMID:31657143
- Entr1: Entr1<em1(IMPC)Mbp>/Entr1<em1(IMPC)Mbp>
- Erlin1: Erlin1<em1(IMPC)Tcp>/Erlin1<em1(IMPC)Tcp>
- Esr1: Esr1<tm1Ksk>/Esr1<tm1Ksk> PMID:8248223; Esr1<tm1Ksk>/Esr1<tm1Ksk> PMID:10919287; Esr1<tm1.1Lja>/Esr1<+> PMID:12351685; 2 more
- Esrp1: Esrp1<em1(IMPC)Mbp>/Esrp1<+>
- Ewsr1: Ewsr1<tm1Sblee>/Ewsr1<tm1Sblee> PMID:17415412
- Exo1: Exo1<tm1Wed>/Exo1<tm1Wed> PMID:12629043
- Fanca: Fanca<tm1Wong>/Fanca<tm1Wong> PMID:12913077; Fanca<tm1Faw>/Fanca<tm1Faw> PMID:10915769
- Fancc: Fancc<tm1Mab>/Fancc<tm1Mab> PMID:8630504
- Fancg (Fanconi anemia, complementation group G): Fancg<tm1Faw>/Fancg<tm1Faw> PMID:11823446; Fancg<tm1Ada>/Fancg<tm1Ada> PMID:11719385
- Fancm: Fancm<tm1.1Htr>/Fancm<tm1.1Htr> PMID:19561169
- Fat3: Fat3<em1(IMPC)Ccpcz>/Fat3<em1(IMPC)Ccpcz>
- Fhip1b: Fhip1b<em1(IMPC)Tcp>/Fhip1b<em1(IMPC)Tcp>
- Fmo3: Fmo3<em1(IMPC)Mbp>/Fmo3<em1(IMPC)Mbp>
- Fmr1: Fmr1<tm1Usdn>/Fmr1<tm1Usdn> PMID:22470123
- Foxc1: Foxc1<tm1Blh>/Foxc1<tm1Blh> PMID:16412416
- Foxl2: Foxl2<tm1Gpil>/Foxl2<tm1Gpil> PMID:15056605
- Fsd2: Fsd2<em1(IMPC)Mbp>/Fsd2<em1(IMPC)Mbp>
- Fshr: Fshr<tm1Mha>/Fshr<tm1Mha> PMID:10803590; Fshr<tm1Saco>/Fshr<tm1Saco> PMID:11089565; Fshr<tm1Saco>/Fshr<+> PMID:14502087
- Fzd1: Fzd1<tm1.1Boer>/Fzd1<tm1.1Boer> PMID:22954793
- Gabrg2: Gabrg2<em1(IMPC)Mbp>/Gabrg2<+>
- Gadd45g (growth arrest and DNA-damage-inducible 45 gamma): Gadd45g<tm1Jni>/Gadd45g<tm1Jni> PMID:23102580
- Gas2 (growth arrest specific 2): Gas2<tm1(GFP/cre/ERT2)Pzg>/Gas2<tm1(GFP/cre/ERT2)Pzg> PMID:27734842
- Gata2: Gata2<tm1b(KOMP)Wtsi>/Gata2<+>
- Gdf9: Gdf9<tm1Zuk>/Gdf9<tm1Zuk> PMID:8849725
- Gja1: Gja1<M1Jrt>/Gja1<+> PMID:19259389; Gja1<M1Jrt>/Gja1<+> PMID:16155213
- Gls2: Gls2<em1(IMPC)Tcp>/Gls2<em1(IMPC)Tcp>
- Gna15 (guanine nucleotide binding protein, alpha 15): Gna15<em1(IMPC)Mbp>/Gna15<em1(IMPC)Mbp>
- Gnptab: Gnptab<em1(IMPC)Mbp>/Gnptab<+>
- Gnrhr: Gnrhr<Gt(181A6)Cmhd>/Gnrhr<Gt(181A6)Cmhd> PMID:20068010; Gnrhr<tm1.1Bhr>/Gnrhr<tm1.1Bhr> PMID:22918878; Gnrhr<tm1Bhr>/Gnrhr<tm1Bhr> PMID:24324164; 1 more
- Helq: Helq<Gt(RRF112)Byg>/Helq<+> PMID:24005329
- Hfm1: Hfm1<Gt(OST347241)Lex>/Hfm1<Gt(OST347241)Lex> PMID:23555294
- Hsd17b1: Hsd17b1<tm1(KOMP)Vlcg>/Hsd17b1<tm1(KOMP)Vlcg> PMID:26018678
- Il17ra: Il17ra<em1(IMPC)Mbp>/Il17ra<em1(IMPC)Mbp>
- Il17rc: Il17rc<em1(IMPC)Mbp>/Il17rc<em1(IMPC)Mbp>
- Il33: Il33<tm1(KOMP)Vlcg>/Il33<tm1(KOMP)Vlcg> PMID:25617473
- Immp2l: Immp2l<Tg(Tyr)979Ove>/Immp2l<Tg(Tyr)979Ove> PMID:18094351
- Kcnh8: Kcnh8<em1(IMPC)Mbp>/Kcnh8<em1(IMPC)Mbp>
- Kif18a: Kif18a<gcd2>/Kif18a<gcd2> PMID:16822657
- Kiss1r: Kiss1r<tm1.1(KOMP)Vlcg>/Kiss1r<tm1.1(KOMP)Vlcg>
- Kit: Kit<W-44J>/Kit<W-44J> PMID:7274658; Kit<tm1Bpr>/Kit<tm1Bpr> PMID:16061643; Kit<tm1.1Bsm>/Kit<tm1.1Bsm> PMID:10716931
- Lamtor1 (late endosomal/lysosomal adaptor, MAPK and MTOR activator 1): Lamtor1<tm1b(KOMP)Wtsi>/Lamtor1<+>
- Lhcgr: Lhcgr<tm1Zmlei>/Lhcgr<tm1Zmlei> PMID:11145749
- Lrrc38: Lrrc38<em1(IMPC)Tcp>/Lrrc38<em1(IMPC)Tcp>
- Mad2l2: Mad2l2<tm1.1Mpz>/Mad2l2<tm1.1Mpz> PMID:24009519
- Maf (MAF bZIP transcription factor): Maf<em1(IMPC)Mbp>/Maf<+>
- Mcm8: Mcm8<tm1.1Geno>/Mcm8<tm1.1Geno> PMID:22771120
- Mex3b: Mex3b<tm1b(KOMP)Wtsi>/Mex3b<tm1b(KOMP)Wtsi>
- Mfng: Mfng<em1(IMPC)Ccpcz>/Mfng<em1(IMPC)Ccpcz>
- Mical2: Mical2<em1(IMPC)Tcp>/Mical2<em1(IMPC)Tcp>
- Mllt10: Mllt10<em1(IMPC)Mbp>/Mllt10<+>
- Mrgprb2: Mrgprb2<em1(IMPC)Tcp>/Mrgprb2<em1(IMPC)Tcp>
- Mst1r (macrophage stimulating 1 receptor (c-met-related tyrosine kinase)): Mst1r<tm1.1Sew>/Mst1r<tm1.1Sew> PMID:11518730
- Naa10: Naa10<em1(IMPC)Mbp>/Naa10<em1(IMPC)Mbp>
- Nfe2l2: Nfe2l2<em1(IMPC)Ccpcz>/Nfe2l2<em1(IMPC)Ccpcz>
- Nhlh2: Nhlh2<tm1b(KOMP)Mbp>/Nhlh2<tm1b(KOMP)Mbp>
- Nnmt: Nnmt<em1(IMPC)Mbp>/Nnmt<em1(IMPC)Mbp>
- Nol3: Nol3<em1(IMPC)Mbp>/Nol3<em1(IMPC)Mbp>
- Nos3: Nos3<tm1Unc>/Nos3<tm1Unc> PMID:18663015
- Npc1: Npc1<m1N>/Npc1<m1N> PMID:15105438
- Nr2f2: Nr2f2<tm1Tsa>/Nr2f2<+> PMID:15890675
- Or1e1c (olfactory receptor family 1 subfamily E member 1C): Or1e1c<em1(IMPC)Mbp>/Or1e1c<em1(IMPC)Mbp>
- Parva: Parva<em1(IMPC)Ccpcz>/Parva<+>
- Pcsk6: Pcsk6<tm1Rob>/Pcsk6<tm1Rob> PMID:21183657
- Pcyt1b: Pcyt1b<tm1Mkar>/Pcyt1b<tm1Mkar> PMID:15143167
- Pde11a: Pde11a<em1(IMPC)Mbp>/Pde11a<em1(IMPC)Mbp>
- Pdss1: Pdss1<em1(IMPC)Mbp>/Pdss1<+>
- Pebp1: Pebp1<em1(IMPC)Tcp>/Pebp1<em1(IMPC)Tcp>
- Pja1: Pja1<em1(IMPC)Mbp>/Pja1<em1(IMPC)Mbp>
- Plcb1: Plcb1<em1(IMPC)Mbp>/Plcb1<+>
- Poc5: Poc5<em1(IMPC)Tcp>/Poc5<em1(IMPC)Tcp>
- Ppp4r3b: Ppp4r3b<tm1b(EUCOMM)Hmgu>/Ppp4r3b<tm1b(EUCOMM)Hmgu>
- Prl8a2: Prl8a2<tm1Soar>/Prl8a2<tm1Soar> PMID:17166917
- Psen1: Psen1<tm1.1Ruvi>/Psen1<tm1.1Ruvi> PMID:22459153
- Rbm22: Rbm22<em1(IMPC)Mbp>/Rbm22<+>
- Rec114: Rec114<tm1(KOMP)Wtsi>/Rec114<tm1(KOMP)Wtsi> PMID:30569039; Rec114<tm1.2(KOMP)Wtsi>/Rec114<tm1.2(KOMP)Wtsi> PMID:30569039
- Rec8: Rec8<tm1Mjm>/Rec8<tm1Mjm> PMID:15935783
- Rnase6: Rnase6<em1(IMPC)Tcp>/Rnase6<em1(IMPC)Tcp>
- Rnaseh2a: Rnaseh2a<em1(IMPC)Tcp>/Rnaseh2a<+>
- Sec61b: Sec61b<em1(IMPC)Mbp>/Sec61b<em1(IMPC)Mbp>
- Serac1: Serac1<em1(IMPC)Tcp>/Serac1<em1(IMPC)Tcp>
- Sgpl1: Sgpl1<Gt(ROSA)78Sor>/Sgpl1<Gt(ROSA)78Sor> PMID:19056881
- Shank1: Shank1<em1(IMPC)Mbp>/Shank1<em1(IMPC)Mbp>
- Six6: Six6<tm1Rsd>/Six6<tm1Rsd> PMID:21228153
- Slc2a5: Slc2a5<tm1b(EUCOMM)Wtsi>/Slc2a5<tm1b(EUCOMM)Wtsi>
- Slc30a4: Slc30a4<em1(IMPC)Tcp>/Slc30a4<em1(IMPC)Tcp>
- Slitrk2: Slitrk2<em1(IMPC)Mbp>/Slitrk2<em1(IMPC)Mbp>
- Sod1: Sod1<tm1Leb>/Sod1<tm1Leb> PMID:9724058
- Spata46: Spata46<em1(IMPC)Mbp>/Spata46<em1(IMPC)Mbp>
- Spo11: Spo11<tm1Rdco>/Spo11<tm1Rdco> PMID:11106738; Spo11<tm1Mjn>/Spo11<tm1Mjn> PMID:11106739
- Spred1: Spred1<em1(IMPC)Ccpcz>/Spred1<em1(IMPC)Ccpcz>
- Spz1: Spz1<em1(IMPC)Mbp>/Spz1<em1(IMPC)Mbp>
- Star: Star<tm1Klp>/Star<tm1Klp> PMID:10976923
- Sugp1: Sugp1<em1(IMPC)Mbp>/Sugp1<+>
- Syce1: Syce1<em1Rrca>/Syce1<em1Rrca> PMID:32402064
- Syce3: Syce3<tm1Rben>/Syce3<tm1Rben> PMID:21637789
- Tcf21: Tcf21<tm1Jrt>/Tcf21<tm1Jrt> PMID:15289436; Tcf21<em1(IMPC)Mbp>/Tcf21<+>
- Terb1: Terb1<tm1b(KOMP)Mbp>/Terb1<+>
- Tmc7: Tmc7<em1(IMPC)Mbp>/Tmc7<em1(IMPC)Mbp>
- Tmco1: Tmco1<tm1Tsta>/Tmco1<tm1Tsta> PMID:29467381
- Tmem74: Tmem74<em1(IMPC)Tcp>/Tmem74<em1(IMPC)Tcp>
- Tmem8b: Tmem8b<em1(IMPC)Tcp>/Tmem8b<+>
- Tph2: Tph2<em1(IMPC)Mbp>/Tph2<em1(IMPC)Mbp>
- Trim37: Trim37<Gt(RRO307)Byg>/Trim37<Gt(RRO307)Byg> PMID:27044324
- Trip13: Trip13<Gt(RRB047)Byg>/Trip13<Gt(RRB047)Byg> PMID:17696610
- Tyk2: Tyk2<tm2b(EUCOMM)Hmgu>/Tyk2<tm2b(EUCOMM)Hmgu>
- Uchl1: Uchl1<tm1Dgen>/Uchl1<tm1Dgen> PMID:39667488
- Unc5cl: Unc5cl<em1(IMPC)Mbp>/Unc5cl<em1(IMPC)Mbp>
- Wnt4: Wnt4<tm1Amc>/Wnt4<tm1Amc> PMID:9989404
- Wrn: Wrn<em1(IMPC)Ccpcz>/Wrn<em1(IMPC)Ccpcz>
- Xpo5: Xpo5<em1(IMPC)Mbp>/Xpo5<+>
- Ybx2: Ybx2<tm1Nbh>/Ybx2<tm1Nbh> PMID:15824319
- Zc3h12b: Zc3h12b<em1(IMPC)Tcp>/Zc3h12b<em1(IMPC)Tcp>
- Zc3hc1: Zc3hc1<tm1.2Jduy>/Zc3hc1<tm1.2Jduy> PMID:22696294

Further genes annotated to more specific terms (289):
Ankrd31, Ubb, Oas1d, Nobox, Npr2, Zfp296, Ptpn6, Tnfaip6, Thoc6, Nr5a1, Cdk4, Cbx2, Prlr, Sox3, Otx1, Polr3h, Sfrp4, Bap1, Ebf2, Zglp1, Swsap1, Bmi1, Galt, Tbl1xr1, Wt1,
Kpna1, Sycp1, repro36, Cpeb1, Cacna2d2, Ptx3, Fst, Stra8, Zmynd11, seb, Smad3, Lhb, Wwox, Irs2, repro14, Cyp27b1, Rad51c, Tom1l2, Pin1, Rnf111, Cpeb3, Slx4, Ret, Cbs, Ambp,
Nr2c2, Pbx3, Casp2, Fancf, Prkaa1, Hpgd, Rfwd3, Sh2b1, Cdkn1c, Spata22, us, Gja4, Lep, Aqp8, Magel2, Edn2, Nbn, Ythdc2, Scaper, Ahr, Brme1, Fancl, Emx2, Dclre1a, Sohlh2,
Drd2, Cdk6, Selenbp1, Fshb, Aqp4, Asah1, Nr1h3, Mks1, Cacnb4, Msh5, Pth2, Ptger2, Nemp1, 1700028K03Rik, Prdm9, Lfng, sho, Csf2, Aspm, Meiob, Tgfbr3l, Eef2k, Zfx, Ccs, Nupr1,
Lepr, Lhx1, Brip1, Nlrp2, Inhba, Ntmt1, Sycp2l, Cav1, Grem2, Cga, Cep250, Pgr, Kl, Vdr, Dmrta1, Esr2, Casp3, Inha, Tial1, Sry, Notum, Tac2, Mirc33, Tiparp, Tnfaip3,
Fancd2, Stk35, Gli3, Morc2b, Pdcd4, E330023G01Rik, Foxn1, Ddr2, Smad4, Sirt1, Rad21l, Lin28a, Foxr1, Zcchc8, Psmc3ip, Rspo2, Lipc, Apc, Ddx20, Efna5, Smpd3, Ptgs1, bpck, Mark2, Gnpat,
Rnf135, Acox1, Zp2, Ptgs2, Camk4, Kash5, Gmnc, Faap100, Vgf, Atp11b, Osr1, Chst3, Zswim7, jg, Fos, Dmc1, Tmprss6, Hoxa5, Smc1b, Hsf2, Kitl, Prokr2, Cdk5rap2, Bax, Bcl2,
Kiss1, Zp3, Gnrh1, Clpp, Gpr149, Ntrk2, Rab39b, Sh3pxd2a, Lats1, Ube3a, Bmp15, Acsl4, Olfm1, Chic2, Rint1, Hmmr, Tm9sf5, Sun1, Wdr11, Morc2a, Nr0b1, Syce2, Spdya, Bcl2l1, Sptbn1,
Cebpb, Midn, Foxo3, Atad5, at, Mei4, Sav1, Atm, Cdkn1b, Spred3, Amh, Cyp11b1, Cul9, Mcph1, Ezhip, Patl2, Pappa, Top6bl, Taf4b, Vrk1, Mlh1, Chst8, Mcmdc2, Meioc, Ccdc80,
Hmga2, Men1, Cbfa2t2, Postn, Mos, Bmp5, Gclm, Ggt1, Safb, Crtc1, Adamts1, Meiosin, Nanos3, Ghr, Rspo1, Trp63, Zp1, Cftr, Lhx9, Mir505, Htatip2, Sox17, Fzd4, Ptk2b, tb,
Prop1, Herc2, Tet1, Agpat1, Atr, Dazl, Crybb2, Nos1, Ranbp9, Gdnf, Hsf2bp, Tex12, Gabrb1, Trp53, Terb2, Scai, repro46, Gata4, Msh4, Lhx8, Fads2, Ccnd2, Tbpl2, Mcm9, Trp73,
Mirc5, Faap20, Rad50, Bmpr1b, Brca2, Pabpc1l, Lrrc8a, Nsmf, Sohlh1, Galp, Zcwpw1, Cfap53, Figla, Dlg1
